Organism: Pseudomonas aeruginosa PAO1
Source: Gene Ontology annotations
Aspect: molecular function
Evidence codes: IBA biological aspect of ancestor; IDA direct assay; IEA electronic annotation; IMP mutant phenotype

Genes annotated directly (5):
- amiA: enables, IEA; IBA
- amiB: enables, IEA; IBA
- ampD: enables, IMP PMID:9835532; IEA; IBA
- ampDh2 (protein AmpDh2): enables, IDA PMID:23510438; IEA; IBA
- ampDh3 (protein AmpDh3): enables, IDA PMID:23510438; IEA; IBA

GO term: N-acetylmuramoyl-L-alanine amidase activity
Catalysis of the hydrolysis of the link between N-acetylmuramoyl residues and L-amino acid residues in certain bacterial cell-wall glycopeptides.
Identifier: GO:0008745
Parent terms: is a hydrolase activity, acting on carbon-nitrogen (but not peptide) bonds, in linear amides; is a peptidoglycan muralytic activity
